STING complex
Bos taurus, Gene Ontology annotations

A protein dimer containing two STING monomers. It binds cyclic purine di-nucleotides. Activation of the sting complex by 2',5'-3'-5'-cyclic GMP-AMP activates nuclear transcription factor kB (NF-kB) and interferon regulatory factor 3 (IRF3) which then induce transcription of the genes encoding type I IFN and cytokines active in the innate immune response.

Identifier: GO:1990231
Synonyms: stimulator of interferon genes complex
Parent terms: is a membrane protein complex; part of cytoplasmic vesicle membrane
Aspect: cellular component
Evidence codes: IEA electronic annotation

Genes annotated directly (1):
- STING1 (stimulator of interferon response cGAMP interactor 1): part of, IEA
